Organism: Homo sapiens
Source: Harmonizome dataset GeneRIF Biological Term Annotations
Set type: biological term
Association: gene-biological term associations from literature-supported statements describing functions of genes
Measurement: association by literature curation

Genes (244):
PLSCR1, MSN, ACSL3, SNAI1, CTCF, PEX3, JUN, TRADD, CHCHD4, PABPN1, ABCB10, SPI1, RBM8A, H1-0, KPNB1, TRIM5, CDC50A, ATM, HSPD1, PRKCD, TST, EXO1, PEX26, ANKS1B, USO1,
ZIC3, RB1, GADD45A, YWHAQ, MX2, NUTF2, STAG1, USP7, ATR, SAMHD1, ADAR, JMY, RDX, PMPCB, TK2, POLR2A, AHCY, INS, TP53, PINK1, AICDA, REL, TIMM21, HDAC5, APOBEC1,
MSH6, PEX14, AAAS, SPAST, GLUD1, VEGFA, SERPINF1, NDUFS4, NR3C1, SMAD3, EI24, CPSF6, HSPA4, PRKN, SNCA, CRY1, MAPK14, HSPA8, RANBP2, IMMT, PSIP1, NUP42, NUP214, NFE2L2, BRAP,
PRKD3, XPA, BRCA1, TOMM34, KDR, FOXE1, APC, APOBEC3B, IPO8, NR1I2, GABPA, SHC1, TTN, LMNA, KPNA1, RAN, SLC11A2, HDAC6, MCCC1, TAF1A, UBA2, PEX1, NDC1, TNPO3, MLH1,
IGFBP6, TFRC, PRKAB1, MTX1, TOMM70, SLC25A29, RFX5, ATP5MC1, XIST, CCS, HSPA5, GEMIN4, AR, MCCC2, TNPO2, IPO4, MTX2, CHCHD3, FOXM1, SAMM50, BARD1, FUS, PEX5, ATP13A2, ALOX5,
CTNNB1, IPO5, WWOX, CAPG, FANCD2, DHX9, NDUFA13, NFE2, PPIA, WDR48, NUP153, TLR2, PEX19, NPM1, APTX, UBE2I, SMAD4, ZFP36, YARS1, CDKN1B, SEC63, PER1, RAC1, NUP50, IGFBP2,
CXCL8, XPO1, GFER, ELAVL1, CD44, PTPA, MTOR, NXF1, SUPT7L, RIPK3, USP1, PLK1, PRKDC, CCNB1, LAMTOR5, DYNLL1, PI4KA, IPMK, RFXAP, MDFIC, MX1, PTEN, KPNA6, AKT1, CALM1,
IPO13, UBE2E2, EZR, NME2, BAX, HIKESHI, SYNPO2, CDK1, HSF1, SLC11A1, SLC25A42, PEX13, SAE1, PNPT1, STAT1, TOMM22, NR4A2, TP53BP1, EGFR, PABPC4, HACL1, RPL5, STAR, HSPA9, VSX2,
PEX7, EWSR1, PRKCG, PPP1R14A, HSP90AA1, RPS6KB1, GAPDH, STAG2, IPO7, HDAC4, CAD, VDR, DMPK, GLI1, TNPO1, TOMM40, FOS, STAT3, GLUD2, RPS3, RPL7, DNAJC11, RELA, KPNA4, SRY,
PTMA, RPAP3, PTH1R, KPNA2, SLCO1B3, TERT, CYCS, HIF1A, ATG4D, NUP62, TPR, RPL35, DAG1, MLXIPL, PAK1, FANCI, SLC16A1, KARS1, PARL

Gene set: import
